retinoblastoma
Danio rerio, Alliance of Genome Resources disease annotations

A retinal cell cancer and malignant neoplasm of retina and neuroblastoma and neuroendocrine tumors that derives from the tissues of the retina.

Identifier: DOID:768
Synonyms: eye cancer, retinoblastoma; neuroblastoma of retina; RB; RB1; RB - retinoblastoma; Retinal Glioblastoma
Parent terms: is a astroblastoma; is a retinal cell cancer
Child terms with annotated genes: familial retinoblastoma (1)
Evidence codes: IEA electronic annotation

Associated genes (10):
- cadm2a (cell adhesion molecule 2a): marker via orthology, IEA based on CADM2 (Hsa)
- cadm2b (cell adhesion molecule 2b): marker via orthology, IEA based on CADM2 (Hsa)
- fas (Fas cell surface death receptor): marker via orthology, IEA based on FAS (Hsa)
- ifnphi3 (interferon phi 3): implicated via orthology, IEA based on IFNB1 (Hsa)
- mgmt (O-6-methylguanine-DNA methyltransferase): implicated via orthology, IEA based on MGMT (Hsa)
- mtr (5-methyltetrahydrofolate-homocysteine methyltransferase): implicated via orthology, IEA based on MTR (Hsa)
- rb1 (retinoblastoma 1): implicated via orthology, IEA based on RB1 (Hsa)
- serpinf1 (serpin peptidase inhibitor, clade F (alpha-2 antiplasmin, pigment epithelium derived factor), member 1): implicated via orthology, IEA based on SERPINF1 (Hsa)
- sncga (synuclein, gamma a): marker via orthology, IEA based on SNCG (Hsa)
- sncgb (synuclein, gamma b (breast cancer-specific protein 1)): marker via orthology, IEA based on SNCG (Hsa)
